Organism: Homo sapiens
Source: DisGeNET, all sources
Class: Congenital Abnormality

Score 0.1 to 0.3 (6):
NR5A1, MAMLD1, CDH11, MTM1, SRY, COLEC10

Score below 0.1, mostly text-mined (3):
AR, CYP2B6, CYP11A1

Disease: Hypospadias, penoscrotal
UMLS: C0452147
